CCDC183 (Homo sapiens): relations recorded in curated interaction databases

CCDC183 interacts with ANKFY1 (BioGRID) [PMID 26186194]; AP1B1 (IntAct/BioGRID) [PMID 26186194, 28514442, 33961781]; ARHGEF12 (IntAct/BioGRID) [PMID 26186194, 28514442, 33961781]; BCR (IntAct/BioGRID) [PMID 26186194, 28514442, 33961781]; BFSP2 (IntAct/BioGRID) [PMID 32296183]; CCDC14 (IntAct/BioGRID) [PMID 26186194, 28514442, 33961781]; CCHCR1 (IntAct/BioGRID) [PMID 26186194, 28514442, 33961781]; CDKN2A (HPRD) [PMID 16582619]; CEBPA (IntAct/BioGRID) [PMID 28514442, 33961781]; CEP131 (IntAct/BioGRID) [PMID 26186194, 28514442, 33961781]; CEP55 (IntAct/BioGRID) [PMID 26186194, 28514442, 33961781]; CTNNA3 (IntAct/BioGRID) [PMID 32296183]; CUL7 (BioGRID) [PMID 33961781]; CUL9 (BioGRID) [PMID 33961781]; DIAPH3 (IntAct/BioGRID) [PMID 26186194, 28514442, 33961781]; E2F4 (IntAct/BioGRID) [PMID 26186194, 28514442, 33961781]; FCHSD2 (IntAct/BioGRID) [PMID 32296183]; FOXP1 (IntAct/BioGRID) [PMID 26186194, 28514442, 33961781]; FTCD (IntAct/BioGRID) [PMID 32296183]; GRIPAP1 (IntAct/BioGRID) [PMID 26186194, 28514442, 33961781]; HSPA5 (IntAct/BioGRID) [PMID 30021884]; INA (IntAct/BioGRID) [PMID 26186194, 28514442, 33961781]; MBD3 (IntAct/BioGRID) [PMID 32296183]; NDE1 (IntAct/BioGRID) [PMID 26186194, 28514442, 33961781]; NDEL1 (IntAct/BioGRID) [PMID 26186194, 28514442, 33961781].
CCDC183 interacts with NRBF2 (IntAct/BioGRID) [PMID 26186194, 28514442, 33961781]; NRDE2 (IntAct/BioGRID) [PMID 32296183]; NUP37 (BioGRID) [PMID 26186194]; NUP85 (IntAct/BioGRID) [PMID 26186194, 28514442, 33961781]; PAX5 (BioGRID) [PMID 26186194, 28514442, 33961781]; PCM1 (IntAct/BioGRID) [PMID 26186194, 28514442, 33961781]; PCNT (IntAct/BioGRID) [PMID 26186194, 28514442, 33961781]; PRSS45P (IntAct/BioGRID) [PMID 28514442, 33961781]; RABEP1 (IntAct/BioGRID) [PMID 26186194, 28514442, 33961781]; RABGEF1 (IntAct/BioGRID) [PMID 26186194, 28514442, 33961781]; RASSF10 (IntAct/BioGRID) [PMID 32296183]; RET (BioGRID) [PMID 26186194, 28514442, 33961781]; RUFY1 (IntAct/BioGRID) [PMID 26186194, 28514442, 33961781]; RUNDC1 (IntAct/BioGRID) [PMID 26186194, 28514442, 33961781]; SMARCE1 (IntAct/BioGRID) [PMID 32296183]; TEDC1 (IntAct/BioGRID) [PMID 26186194, 28514442, 33961781]; TLE4 (IntAct/BioGRID) [PMID 26186194, 28514442, 33961781]; TMF1 (IntAct/BioGRID) [PMID 26186194, 28514442, 33961781]; ZMYND19 (IntAct/BioGRID) [PMID 26186194, 28514442, 33961781].